succinate metabolic process
Sus scrofa, Gene Ontology annotations

The chemical reactions and pathways involving succinate, also known as butanedioate or ethane dicarboxylate, the dianion of succinic acid. Succinate is an important intermediate in metabolism and a component of the TCA cycle.

Identifier: GO:0006105
Synonyms: succinate metabolism
Parent terms: is a dicarboxylic acid metabolic process
Child terms with annotated genes: GABA shunt (4)
Aspect: biological process
Evidence codes: IEA electronic annotation

Genes annotated directly (1):
- SDHA (succinate dehydrogenase complex flavoprotein subunit A): involved in, IEA

Further genes annotated to more specific terms (4):
ABAT, ALDH5A1, GAD1, GAD2
